# SOX2 (SRY-box transcription factor 2)

Organism: Homo sapiens
Source: ChEA3 tissue library, heart
Content: genes co-expressed with the factor in samples of this tissue

Co-expressed genes (300):
CAMKV ECEL1P1 SYT6 USP44 ALPG HES3 CRIPTO3 DPPA5 ZDHHC22 UTF1 HRH3 CNMD GLDC DNMT3B FA2H PCSK9 PMAIP1 MAD2L2 CRYGEP CRIPTO LHFPL4 LEFTY1 FGF19 NMU DPPA2
EGR4 RP11-240B13.2 POU5F1 CFAP95 DAZL TERF1 SYN3 PIM2 NANOGP2 GUCA1A MFSD6L KIF5A PDZD4 TMEM125 NANOGP8 ZNF296 MAGEA4 PHC1 CARMIL3 FAM220CP MEF2B NLRP7 ECEL1 HTR1D KCNG3
VASH2 RP11-640N20.6 FAM120A2P MEIOB FRAT2 ZSCAN10 TERT CLN8 CTD-2537I9.19 ACTL6B RPSAP28 GDPD2 GABRQ L1TD1 BHLHE23 LARGE2 FOXB1 KRTCAP3 PABPC1L2B CBLC VSTM2B CALB1 FOXH1 RPRM HHLA1
CARMIL2 PNMA5 MT1G GALNT3 UCMA SEPHS1 DRAXIN TUBB8P7 ZNF398 PNPLA5 ERAS SLC7A3 RP11-388B24.4 RP11-389O22.4 CYP2S1 KLK8 HTR3A CPNE9 TFAP2C FCHO1 RP11-759L5.2 RHOV RP11-214N15.5 ZDHHC19 EPHA1
AP1M2 RPL39L RP3-406A7.1 RPL4P3 RASAL1 RP11-307I14.2 JPH4 PRKCG EPHX3 FOXI3 C13orf42 NKX1-2 RPS15AP25 EEF1A1P27 C2CD4C SALL2 TTYH1 PLAAT5 RPS23P7 RND2 ZFP42 HMGA1P6 SCNN1G KRT8P5 POTEKP
NLRP2 KLK13 AC114755.4 RP11-229A12.2 CKMT1A VRTN CYP2A13 DCAF12L1 FXYD7 TUBB8 RP11-28P17.3 GLS2 GABRA5 CTD-2061E19.1 EEF1A1P17 AC016577.1 RPL10L GDF3 RPSAP11 RP11-166J22.1 AC104131.1 EEF1B2P2 ABHD12B CRISP2 CKMT1B
RP11-204K16.1 TNFRSF8 PIPOX PRR35 RP11-347C18.1 NPM1P50 AC104076.2 RP11-92C4.4 KLRG2 ETV4 CTB-85P21.1 CRABP1 PAK1 ZNF589 AC006445.6 HTR6 GPC4 EEF1A1P15 KDF1 AC108039.1 RP11-109P14.8 CD24 TENT5B TSGA10IP CRYGD
RPL18P13 RP11-313E4.1 SCGB3A2 MATK RP11-481K9.4 RPL7AP38 RP11-440K22.1 RP11-490K7.1 HSP90AB1 RP3-486I3.4 CRYBG2 GRB7 FOXA3 CILP2 PLA2G3 PHF21B RPS8P3 RP3-406A7.3 HTR2C RP1-182O16.1 RP11-104D3.2 SYNGR3 ESRP2 RP11-126D17.1 RP11-543B16.2
ALDOAP2 PLP1 TEX19 AC068137.13 TMEM132D NR1I2 RPS4XP21 C19orf84 AC009413.2 RPL10P1 RPL7P5 RP11-829H16.2 RP11-804H8.5 GNG4 RP11-543E8.2 RP11-538P18.1 KLHDC7A RP11-305L7.5 FGF4 SEMA6A MAP7 PTMA RP4-803A2.1 CLIC1P1 RPSAP25
RBM46 CEBPZ SYT3 ADGRG5 RPS17P2 NLRP12 RP5-837J1.1 TP73 RP11-429H5.1 RP11-343B5.1 RP11-296A18.5 RBFOX3 CD19 MTA3 ANKRD24 RPLP1P11 GABRA3 PIF1 POU5F1P4 TTLL6 JARID2 CHEK2 RTP1 CLPSL2 SMPDL3B
RP11-249C24.12 P2RX2 RPL34P33 UBBP1 EIF4E1B FAM131B SALL3 TUBB4A NUTM1 SIRT1 SELENOV SULT4A1 KCNQ2 BRSK2 TAFA5 ACTBP2 PALM3 TMEM64 RPS15AP9 TKT FBXL16 ASS1P6 RP11-864N7.2 PDCL2 RP11-329A14.2
CCDC172 IDO1 CTC-458A3.1 RPL36AP6 RP4-570O12.2 DMRTB1 POU5F1P3 TOP1MT NRADDP FBXO2 RP11-277E18.2 TMEM114 AF131215.1 UNC13A DBNDD1 RPL17P51 COX5BP1 RP11-85G20.2 CLDN6 FTH1P5 CTC-398G3.2 SLC25A3P1 RP11-356M20.1 SHISA7 RP11-416L21.2
